Organism: Homo sapiens
Source: Harmonizome dataset HMDB Metabolites of Enzymes
Set type: metabolite
Association: protein-metabolite associations by manual literature curation
Measurement: association by literature curation

Genes (34):
- APOA1 (apolipoprotein A1)
- APOA4 (apolipoprotein A4)
- APOA5 (apolipoprotein A5)
- APOB (apolipoprotein B)
- APOC3 (apolipoprotein C3)
- APOE (apolipoprotein E)
- CD36 (CD36 molecule (CD36 blood group))
- CEL (carboxyl ester lipase)
- CES1 (carboxylesterase 1)
- CETP (cholesteryl ester transfer protein)
- CPT1A (carnitine palmitoyltransferase 1A)
- CPT1B (carnitine palmitoyltransferase 1B)
- CPT2 (carnitine palmitoyltransferase 2)
- DGAT1 (diacylglycerol O-acyltransferase 1)
- DGAT2 (diacylglycerol O-acyltransferase 2)
- LIPA (lipase A, lysosomal acid type)
- LIPC (lipase C, hepatic type)
- LIPE (lipase E, hormone sensitive type)
- LIPF (lipase F, gastric type)
- LIPG (lipase G, endothelial type)
- LPL (lipoprotein lipase)
- MGLL (monoglyceride lipase)
- MOGAT1 (monoacylglycerol O-acyltransferase 1)
- MOGAT2 (monoacylglycerol O-acyltransferase 2)
- MOGAT3 (monoacylglycerol O-acyltransferase 3)
- MTTP (microsomal triglyceride transfer protein)
- P4HB (prolyl 4-hydroxylase subunit beta)
- PLB1 (phospholipase B1)
- PNLIP (pancreatic lipase)
- PNLIPRP1 (pancreatic lipase related protein 1)
- PNLIPRP2 (pancreatic lipase related protein 2 (gene/pseudogene))
- PNPLA3 (patatin like domain 3, 1-acylglycerol-3-phosphate O-acyltransferase)
- PNPLA4 (patatin like domain 4, phospholipase and triacylglycerol lipase)
- SLC27A1 (solute carrier family 27 member 1)

Gene list: TG(20:3(5Z,8Z,11Z)/20:2n6/20:2n6)
Link: http://www.hmdb.ca/metabolites/HMDB51180
